# Hypersegmentation of proximal phalanx of third finger

Organism: Homo sapiens
Source: Human Phenotype Ontology gene annotations

Presence of an additional phalanx-like bone, producing an extra, wedge-shaped bone at the base of the proximal phalanx of the third finger.

Genes with this phenotype in their diseases (1):
- GDF5 (growth differentiation factor 5): brachydactyly type C (OMIM:113100)

Identifier: HP:0011929
Parent terms: is a Abnormality of the proximal phalanx of the 3rd finger
